Organism: Rattus norvegicus
Source: DrugCentral

Targets (4):
- Drd2 (dopamine receptor D2): pKi 4.23; gpcr
- Drd3 (dopamine receptor D3): pKi 4.89; gpcr
- Maoa (monoamine oxidase A): pIC50 6.54; enzyme
- Maob (monoamine oxidase B): pIC50 7.11; enzyme

Compound: tranylcypromine
